Set: ACHN KIDNEY
Species: Homo sapiens
Database: Enrichr library Cancer Cell Line Encyclopedia
Set type: genes highly expressed in a cancer cell line relative to other lines
Resource: https://portals.broadinstitute.org/ccle/home

Genes (97):
- ABCC9 (ATP binding cassette subfamily C member 9)
- ADAMTS3 (ADAM metallopeptidase with thrombospondin type 1 motif 3)
- ADAP2 (ArfGAP with dual PH domains 2)
- ADORA1 (adenosine A1 receptor)
- ANKRD2 (ankyrin repeat domain 2)
- ANO2 (anoctamin 2)
- ATRNL1 (attractin like 1)
- BCO1 (beta-carotene oxygenase 1)
- BDNF-AS (BDNF antisense RNA)
- BICC1 (BicC family RNA binding protein 1)
- BRINP1 (BMP/retinoic acid inducible neural specific 1)
- BTG4 (BTG anti-proliferation factor 4)
- CFLAR-AS1 (CFLAR antisense RNA 1)
- CHST9 (carbohydrate sulfotransferase 9)
- CIMIP2C (ciliary microtubule inner protein 2C)
- CLDN16 (claudin 16)
- COLEC10 (collectin subfamily member 10)
- CYRIA (CYFIP related Rac1 interactor A)
- DAW1 (dynein assembly factor with WD repeats 1)
- DCAF12L1 (DDB1 and CUL4 associated factor 12 like 1)
- DCDC2 (doublecortin domain containing 2)
- DLGAP1 (DLG associated protein 1)
- EDN2 (endothelin 2)
- EFHB (EF-hand domain family member B)
- ENTREP2 (endosomal transmembrane epsin interactor 2)
- EPHA7 (EPH receptor A7)
- EPHB1 (EPH receptor B1)
- FABP3 (fatty acid binding protein 3)
- FETUB (fetuin B)
- GFRA1 (GDNF family receptor alpha 1)
- GRM5 (glutamate metabotropic receptor 5)
- HHAT (hedgehog acyltransferase)
- HKDC1 (hexokinase domain containing 1)
- HNF1B (HNF1 homeobox B)
- HOGA1 (4-hydroxy-2-oxoglutarate aldolase 1)
- KCNIP1 (potassium voltage-gated channel interacting protein 1)
- KCNJ8 (potassium inwardly rectifying channel subfamily J member 8)
- KCP (kielin cysteine rich BMP regulator)
- KCTD4 (potassium channel tetramerization domain containing 4)
- KIRREL3 (kirre like nephrin family adhesion molecule 3)
- KL (klotho)
- KLHDC7A (kelch domain containing 7A)
- KRT222 (keratin 222)
- LINC02901 (long independently transcribed non-coding RNA 2901)
- LOC100130894
- LOC100192378
- LOC100506247
- LOC100506421
- LOC100506498
- LOC339400
- LOC730102
- LRRN4 (leucine rich repeat neuronal 4)
- MATN3 (matrilin 3)
- MDGA2 (MAM domain containing glycosylphosphatidylinositol anchor 2)
- MT1M (metallothionein 1M)
- NPY1R (neuropeptide Y receptor Y1)
- NPY5R (neuropeptide Y receptor Y5)
- NRK (Nik related kinase)
- NXPH2 (neurexophilin 2)
- PADI3 (peptidyl arginine deiminase 3)
- PAX2 (paired box 2)
- PAX8 (paired box 8)
- PCDH20 (protocadherin 20)
- PTPRD (protein tyrosine phosphatase receptor type D)
- QRFPR (pyroglutamylated RFamide peptide receptor)
- RAD21L1 (RAD21 cohesin complex component like 1)
- RAPGEF3 (Rap guanine nucleotide exchange factor 3)
- RARRES2 (retinoic acid receptor responder 2)
- RGS22 (regulator of G protein signaling 22)
- RGS5 (regulator of G protein signaling 5)
- RRAD (RRAD, Ras related glycolysis inhibitor and calcium channel regulator)
- SCIN (scinderin)
- SEMA3E (semaphorin 3E)
- SHISA9 (shisa family member 9)
- SLC17A1 (solute carrier family 17 member 1)
- SLC17A3 (solute carrier family 17 member 3)
- SLC2A2 (solute carrier family 2 member 2)
- SLC35F4 (solute carrier family 35 member F4)
- SLC48A1 (solute carrier family 48 member 1)
- SLC4A4 (solute carrier family 4 member 4)
- SMTNL2 (smoothelin like 2)
- SPATA18 (spermatogenesis associated 18)
- SPNS2 (SPNS lysolipid transporter 2, sphingosine-1-phosphate)
- STAT1 (signal transducer and activator of transcription 1)
- STAT4 (signal transducer and activator of transcription 4)
- TM4SF18 (transmembrane 4 L six family member 18)
- TM4SF4 (transmembrane 4 L six family member 4)
- TPK1 (thiamin pyrophosphokinase 1)
- TRIM55 (tripartite motif containing 55)
- TRUB1 (TruB pseudouridine synthase family member 1)
- TTLL6 (tubulin tyrosine ligase like 6)
- UXS1 (UDP-glucuronate decarboxylase 1)
- WASHC4 (WASH complex subunit 4)
- WNT2B (Wnt family member 2B)
- XK (X-linked Kx blood group antigen, Kell and VPS13A binding protein)
- ZNF474 (zinc finger protein 474)
- ZPLD1 (zona pellucida like domain containing 1)
